Organism: Homo sapiens
Source: Probes & Drugs

Targets (18):
- ALOX15 (arachidonate 15-lipoxygenase): biochemical pActivity 4.5
- CASP1 (caspase 1): biochemical pActivity 4.5
- CASP7 (caspase 7): biochemical pActivity 4.5
- CYP3A4 (cytochrome P450 family 3 subfamily A member 4): biochemical pActivity 4.9
- HBB (hemoglobin subunit beta): biochemical pActivity 4.5
- KDM4E (lysine demethylase 4E): biochemical pActivity 4.4
- KMT2A (lysine methyltransferase 2A): biochemical pActivity 4.5
- LEF: biochemical pActivity 4.6
- MAPT (microtubule associated protein tau): biochemical pActivity 5.1
- MEN1 (menin 1): biochemical pActivity 4.5
- MHCA: biochemical pActivity 5.31
- MYH10 (myosin heavy chain 10): biochemical pActivity 5.34
- MYH14 (myosin heavy chain 14): biochemical pActivity 5.5
- MYH2 (myosin heavy chain 2): biochemical pActivity 5.1
- MYH4 (myosin heavy chain 4): biochemical pActivity 6.66
- MYH7 (myosin heavy chain 7): biochemical pActivity 5.92
- MYH9 (myosin heavy chain 9): biochemical pActivity 5.4
- MYLK2 (myosin light chain kinase 2): biochemical pActivity 5.24

Compound: (±)-Blebbistatin
